Organism: Caenorhabditis elegans
Source: Alliance of Genome Resources disease annotations
Evidence codes: IEA electronic annotation

Associated genes (1):
- arf-1 (ADP-ribosylation factor 1-like 2): implicated via orthology, IEA based on ARF1 (Hsa)

Disease: periventricular nodular heterotopia 8
A periventricular nodular heterotopia characterized by abnormal neuronal migration during brain development, resulting in delayed psychomotor development that has material basis in heterozygous mutation in the ARF1 gene on chromosome 1q42.
Identifier: DOID:0061245
Synonyms: ARF1-RELATED +A174:D174CONDITION; ARF1-RELATED DISORDER; PVNH8
Parent terms: is a periventricular nodular heterotopia; is a autosomal recessive disease
